Set: Bronchospasm
Species: Homo sapiens
Database: Enrichr library GeDiPNet 2023
Set type: genes associated with a disease
Resource: http://gedipnet.bicnirrh.res.in/

Genes (11):
- ACAN (aggrecan)
- MPLKIP (M-phase specific PLK1 interacting protein)
- TSPYL1 (TSPY like 1)
- DAXX (death domain associated protein)
- ATRX (ATRX chromatin remodeler)
- SDHD (succinate dehydrogenase complex subunit D)
- GTF2H5 (general transcription factor IIH subunit 5)
- ERCC2 (ERCC excision repair 2, TFIIH core complex helicase subunit)
- ERCC3 (ERCC excision repair 3, TFIIH core complex helicase subunit)
- GTF2E2 (general transcription factor IIE subunit 2)
- RNF113A (ring finger protein 113A)
